promazine
Homo sapiens, DSigDB

Evidence: approved drug, ChEMBL activity

Targets (4):
- DRD1 (dopamine receptor D1): Potency 5011.9 nM
- CYP1A2 (cytochrome P450 family 1 subfamily A member 2): AC50 1258.93 nM; AC50 6309.57 nM
- CYP2D6 (cytochrome P450 family 2 subfamily D member 6 (gene/pseudogene)): Potency 50.1 nM; Potency 251.2 nM; AC50 50.12 nM; AC50 251.19 nM
- HIF1A (hypoxia inducible factor 1 subunit alpha): Potency 5011.9 nM
